Organism: Macaca mulatta
Source: Gene Ontology annotations
Aspect: biological process
Evidence codes: IEA electronic annotation

Genes annotated directly (1):
- SHANK1 (SH3 and multiple ankyrin repeat domains 1): involved in, IEA

GO term: determination of affect
Any process in which an emotional response is associated with a particular sensory stimulation.
Identifier: GO:0050894
Parent terms: is a sensory processing
